Transcription factor: BARX1 (BARX homeobox 1)
Species: Homo sapiens
Database: ChEA3 tissue library, fibroblast
Content: genes co-expressed with the factor in samples of this tissue

Co-expressed genes (300):
HOXC12, REPS2, STUM, ZIC5, MMP13, PDZRN4, ZFHX3, TSPAN7, OR2I1, GUCY1A1, UBD, C11orf96, BMP8B, LHX8, CXXC4, TEX101, XIRP1, TGFB3, COL10A1, GSG1L, RASD1, IGLV3-25, EGR3, ENPP7P9, NOD2,
FMO1, POU3F3, CXCL13, TNFSF11, CHST15, AC096553.5, FOSB, NR4A3, XXBAC-BPG181B23.6, IGLV1-62, CASKP1, TDO2, FMOD, KIAA1217, RP11-629O1.3, HCK, GBP5, ASPN, AC006499.5, SIGLEC20P, AC144838.2, SLAMF8, RP11-407P15.2, TNN, RP11-154D9.1,
ACNATP, PTGDR, VN1R38P, TSPAN11, AC010184.1, LL22NC03-30E12.13, RP11-744J10.2, RP4-666O22.3, IGHV1-3, RPS27AP14, OR1D4, TAS2R38, BOD1P2, OLFML2B, PI15, NFATC2, CH17-224D4.2, ATF3, TRBV6-9, EGFL6, GOLM1, RP11-505O17.1, AL031601.5, SPON1, TNFAIP3,
LCP2, SP6, OR5M10, PKNOX2, IGKV1-33, SERPING1, SALL4P5, RP11-51L5.4, PTPRE, COL6A5, HLA-DRB4, PNRC1, SP8, CSRNP1, ENPEP, UBE2QL1, GSC, IGKV1D-42, EPSTI1, DLL1, STARP1, PRM2, RP11-769N21.2, RPL7P40, IGKV1D-16,
GARIN4, IGKV2D-29, IGHV5-51, CCN4, OR5BE1P, RP11-432M8.7, GGT5, IRF8, TYMP, C4A, HEY2, FNDC1, C4B, IGHV1-69-2, IGHVII-46-1, CXCL9, AC109344.1, JUN, NKD2, RPS14P7, GEM, CCR1, FCGR3A, IGLV3-19, RNF144A,
DISP2, IGHV4-34, CD74, AC006445.1, TPPP2, MMP11, RP11-215H18.5, PDPN, IGLV8-61, MYF5, HAS1, COX6CP17, HSPA7, CHRDL2, SOST, SPARCL1, RP11-432M8.5, RP11-307N16.6, PLCL1, ZFP36, LCN1P1, PER1, PFKFB3, IGKV1-12, FZD10,
HTRA3, LEF1, CCL18, GHRHR, SLC22A6, AC245015.1, IBSP, GBP2, SDK1, THBS4, LDLRAD4, DCANP1, MRC1, U82671.8, RP11-294C11.8, SH2D2A, TPBGL, DEFA9P, RARRES2, IGLV1-44, DTX1, PLXDC2, ADAMTS4, CEBPB, SFRP4,
MTCYBP11, OR4H6P, FAM166AP4, HLA-F, VCAM1, IGLV3-1, RP11-57B24.2, IGHA1, OR10U1P, C2, MMP7, CDH23, CX3CL1, CYS1, ZC2HC1B, HSPA1A, COX4I2, BHLHE40, SLC24A3, AC018755.18, FGF16, SLED1, C1QB, IGLV2-11, KRT8P28,
TNFSF10, CD86, CPXM1, FGD5, SASH3, TNFRSF6B, DDX43P1, BMP8A, LL22NC03-22A12.12, PRDM1, MAFB, CDR1, GZMH, GPR101, SMIM23, GUCY1B1, AEBP1, C1QA, PLEK, C1QC, BST2, ARRDC2, PCDH19, C1QTNF6, NR4A1,
F13A1, OR52X1P, SOCS3, CDH16, IGKV1-13, LST1, LGALS9, CH17-224D4.1, CYP7B1, AC096579.13, RP11-777B9.5, PLA2G2E, MSX2, RP1-85D24.2, PMEPA1, HIVEP3, IDO1, VN2R17P, KDM6B, CYP11B1, SYNDIG1, SPRR2A, FRG2GP, SKOR2, ZNF853,
HSPA6, OR14J1, OR6T1, ENPP7P13, TSSK1B, UNC5C, CXCL2, DUSP1, FOXO1, GLOD5, BTNL3, NOS2P2, OR52I2, ADAMTS2, CEBPD, TOMM20P2, TTLL5, RP1-161N10.1, TSKU, OR51P1P, DUOXA2, NFKBIA, RP11-103C3.2, IGKV1-16, OR10AC1,
KRT74, IGHV1-45, SNX10, IGHV4-61, BPIFB3, C4B_2, RP4-680D5.4, RP11-566K19.9, IGKV6D-41, SIK1, GBP1, MAP3K8, LBP, GJA10, RPS4XP12, OR11J2P, SFRP2, OR2M2, OR51F5P, GEMIN2P1, UBTFL10, LONRF3, UBQLN4P2, TRAV25, GPR143YP
